SPDEF (Homo sapiens): relations recorded in MSigDB transcription factor motif sets

SPDEF has its expression controlled by FOXA1; FOXC1; PITX2; RUNX1; STAT6; TEAD1; ZEB1.